proliferative diabetic retinopathy
Xenopus laevis, Alliance of Genome Resources disease annotations

This advanced, severe stage of diabetic retinopathy mainly occurs when many of the blood vessels in the retina close, preventing sufficient blood flow. In an attempt to supply blood to the area where the original vessels closed, the retina responds by growing new blood vessels, which is called neovascularization.

Identifier: DOID:13207
Synonyms: High risk PDR; High risk proliferative diabetic retinopathy; High risk proliferative retinopathy; PDR
Parent terms: is a diabetic retinopathy
Evidence codes: IEA electronic annotation

Associated genes (43):
- adipoq.L (adiponectin, C1Q and collagen domain containing L homeolog): marker via orthology, IEA based on ADIPOQ (Hsa)
- adipoq.S (adiponectin, C1Q and collagen domain containing S homeolog): marker via orthology, IEA based on ADIPOQ (Hsa)
- bcor.L (BCL6 corepressor L homeolog): implicated via orthology, IEA based on BCOR (Hsa)
- bcor.S (BCL6 corepressor S homeolog): implicated via orthology, IEA based on BCOR (Hsa)
- cald1.L (caldesmon 1 L homeolog): marker via orthology, IEA based on CALD1 (Hsa)
- cald1.S (caldesmon 1 S homeolog): marker via orthology, IEA based on CALD1 (Hsa)
- calu.L (calumenin L homeolog): marker via orthology, IEA based on CALU (Hsa)
- calu.S (calumenin S homeolog): marker via orthology, IEA based on CALU (Hsa)
- cat.2.L (catalase, gene 2 L homeolog): marker via orthology, IEA based on CAT (Hsa)
- cat.2.S (catalase, gene 2 S homeolog): marker via orthology, IEA based on CAT (Hsa)
- cat.3.L (catalase, gene 3 L homeolog): marker via orthology, IEA based on CAT (Hsa)
- cat.3.S (catalase, gene 3 S homeolog): marker via orthology, IEA based on CAT (Hsa)
- cat.L (catalase, gene 1 L homeolog): marker via orthology, IEA based on CAT (Hsa)
- ccn1.L (cellular communication network factor 1 L homeolog): marker via orthology, IEA based on CCN1 (Hsa)
- ccn1.S (cellular communication network factor 1 S homeolog): marker via orthology, IEA based on CCN1 (Hsa)
- col5a2.L (collagen, type V, alpha 2 L homeolog): marker via orthology, IEA based on COL5A2 (Hsa)
- col5a2.S (collagen, type V, alpha 2 S homeolog): marker via orthology, IEA based on COL5A2 (Hsa)
- col6a3.L (collagen type VI alpha 3 chain L homeolog): marker via orthology, IEA based on COL6A3 (Hsa)
- col6a3.S (collagen type VI alpha 3 chain S homeolog): marker via orthology, IEA based on COL6A3 (Hsa)
- coro1c.L (coronin 1C L homeolog): marker via orthology, IEA based on CORO1C (Hsa)
- coro1c.S (coronin 1C S homeolog): marker via orthology, IEA based on CORO1C (Hsa)
- enpp2.L (ectonucleotide pyrophosphatase/phosphodiesterase 2 L homeolog): marker via orthology, IEA based on ENPP2 (Hsa)
- enpp2.S (ectonucleotide pyrophosphatase/phosphodiesterase 2 S homeolog): marker via orthology, IEA based on ENPP2 (Hsa)
- flt1.L (fms-related tyrosine kinase 1 L homeolog): marker via orthology, IEA based on FLT1 (Hsa)
- flt1.S (fms-related tyrosine kinase 1 S homeolog): marker via orthology, IEA based on FLT1 (Hsa)
- il6r.L (interleukin 6 receptor L homeolog): marker via orthology, IEA based on IL6R (Hsa)
- il6r.S (interleukin 6 receptor S homeolog): marker via orthology, IEA based on IL6R (Hsa)
- map3k8.L (mitogen-activated protein kinase kinase kinase 8 L homeolog): marker via orthology, IEA based on MAP3K8 (Hsa)
- map3k8.S (mitogen-activated protein kinase kinase kinase 8 S homeolog): marker via orthology, IEA based on MAP3K8 (Hsa)
- pdgfb.L (platelet derived growth factor subunit B L homeolog): marker via orthology, IEA based on PDGFB (Hsa)
- pdgfb.S (platelet derived growth factor subunit B S homeolog): marker via orthology, IEA based on PDGFB (Hsa)
- ptpn1.L (protein tyrosine phosphatase non-receptor type 1 L homeolog): marker via orthology, IEA based on PTPN1 (Hsa)
- ptpn1.S (protein tyrosine phosphatase non-receptor type 1 S homeolog): marker via orthology, IEA based on PTPN1 (Hsa)
- rbp4.L (retinol binding protein 4 L homeolog): marker via orthology, IEA based on RBP4 (Hsa)
- rbp4.S (retinol binding protein 4 S homeolog): marker via orthology, IEA based on RBP4 (Hsa)
- serpine1.L (serpin peptidase inhibitor, clade E (nexin, plasminogen activator inhibitor type 1), member 1 L homeolog): implicated via orthology, IEA based on SERPINE1 (Hsa) | marker via orthology, IEA based on SERPINE1 (Hsa)
- serpine1.S (serpin peptidase inhibitor, clade E (nexin, plasminogen activator inhibitor type 1), member 1 S homeolog): implicated via orthology, IEA based on SERPINE1 (Hsa) | marker via orthology, IEA based on SERPINE1 (Hsa)
- serpinf1.L (serpin peptidase inhibitor, clade F (alpha-2 antiplasmin, pigment epithelium derived factor), member 1 L homeolog): implicated via orthology, IEA based on SERPINF1 (Hsa)
- slit2.L (slit guidance ligand 2 L homeolog): marker via orthology, IEA based on SLIT2 (Hsa)
- slit2.S (slit guidance ligand 2 S homeolog): marker via orthology, IEA based on SLIT2 (Hsa)
- srsf6.L (serine/arginine-rich splicing factor 6 L homeolog): implicated via orthology, IEA based on SRSF6 (Hsa)
- srsf6.S (serine/arginine-rich splicing factor 6 S homeolog): implicated via orthology, IEA based on SRSF6 (Hsa)
- timm44.S (translocase of inner mitochondrial membrane 44 homolog S homeolog): marker via orthology, IEA based on TIMM44 (Hsa)
